# [125I]AB-MECA

Organism: Homo sapiens
Source: Probes & Drugs

Targets (4):
- ADORA2A (adenosine A2a receptor): biochemical pActivity 6.71
- ADORA3 (adenosine A3 receptor): agonist; biochemical pActivity 9.05; cellular pActivity 8.82
- ADORA2B (adenosine A2b receptor): biochemical pActivity 6.71
- ADORA1 (adenosine A1 receptor): biochemical pActivity 7.75
